Organism: Mus musculus
Source: CellMarker 2.0
Tissue: Lung
Condition: normal

Marker genes (4):
- Hopx (HOP homeobox): experiment (PMID 34586063)
- Aqp5 (aquaporin 5): experiment (PMID 34586063)
- Ager (advanced glycosylation end product-specific receptor): experiment (PMID 34586063)
- Sftpc (surfactant associated protein C): experiment (PMID 34586063)

Cell type: Differentiated alveolar epithelial cell, Lung
Papers: Differentiation of mouse fetal lung alveolar progenitors in serum-free organotypic cultures. eLife 2021 (PMID 34586063)
